Organism: Homo sapiens
Source: Harmonizome dataset DISEASES Text-mining Gene-Disease Association Evidence Scores
Set type: disease
Association: gene-disease associations from automated text-mining of biomedical literature
Measurement: association by text-mining

Genes (552):
HTT, BDNF, HAP1, JPH3, ZDHHC17, ZNF141, ATXN3, HIP1, CALB1, TAC1, CHAT, IFT57, PDE10A, DNAJB1, GRIN2B, HSPA4, RBFOX3, CASP6, VPS13A, NPY, PENK, CNTF, PPP1R1B, HDAC9, PACSIN1,
CPLX2, REST, PVALB, DRD2, HSF1, CNR1, CREBBP, CASP3, ADORA2A, KMO, DCTN1, CREB1, SST, ATN1, TGM2, TBP, AR, ATXN1, SLC1A2, ACHE, F8A2, F8A1, GAD2, AADAT, ZDHHC13,
SOD2, TH, ATXN7, GRM1, SYNDIG1L, SIRT2, DNM1L, SH3GL3, HDAC3, SIRT1, FAM193A, DNAH14, DNAH12, NPS, NGF, RASD2, TCERG1, SLC18A2, GDNF, HIP1R, PABPC4, GSX2, PDYN, CALB2, AFF2,
QPRT, ARFIP2, TNFRSF21, HCRT, GAPDH, ZNF395, PPARGC1A, DNAH9, GRM5, LIN7B, TGM1, GRIN2A, UBQLN1, FEN1, UBA52, SLC17A7, DYNC1H1, MTOR, PPARG, NDUFB11, METRN, DNAH5, GFAP, DCX, KYAT1,
UBE2K, DNAJB6, NRTN, SIRT3, PFDN2, CALM3, CALM2, CALM1, MSH3, CSPG5, ITPR1, GYPE, HAAO, AKT1, BECN1, CDK5, KALRN, NTF4, PRPF40B, TOLLIP, PFDN5, ABAT, SIRT6, NFE2L2, BAX,
SYNPR, CHCHD2, FUS, RHCE, UBE2H, IMPA1, ATXN2, DTX1, ADD1, CASP2, DENR, SIRT5, SIRT4, RPH3A, GLUL, SLC1A3, SIRT7, MFN1, VPS36, SYT10, FAAH, NTS, ZRANB1, VCP, CAT,
NTF3, GOLGA3, H3-7, SFMBT2, STRIP1, ZNF484, STRIP2, NGFR, DICER1, H3-3A, H3-3B, SCAMP5, ZDHHC12, GOLGA8G, GOLGA8EP, GOLGA8F, PRNP, ATG5, PRPF40A, CCK, FXN, FTL, SLA2, COX4I1, SGTB,
GPR155, SP1, PSMD12, ACO2, SETD2, CASP8, NCOR1, IGF1, TP53, DRD5, MAP3K10, FOS, SCN4B, MFN2, MBNL1, TWNK, TMEM185A, RHD, PDE1B, MAPT, HDAC6, GPRASP2, CHRDL2, DNAJC5, TFAM,
SLC17A6, OGG1, MLF1, DLG4, CARD17P, HTN1, GSG1L, ERN1, PPP1R9A, SPRED3, KCNA6, PQBP1, INS, DECR1, MSH2, HSPA8, DNAJB8, GRINA, NOG, CAMK2B, C9orf72, NAPA, TLK2, SUPT4H1, BCHE,
GRM2, RRS1, DRD1, MAP3K5, HDAC4, LATS1, PSME3, GRIK2, JUN, TRIM4, TAF4, ZDHHC15, MAPK8, EMX1, ABHD6, GAD1, NOP14, GRK4, TOMM20, GIT1, QDPR, CLSPN, VAMP1, SPTBN2, CHRM4,
IGHV3-30, GSTA3, TCF20, GSTA2, GSTA4, MAOB, HDAC2, OPTN, DCTN3, CSPP1, XK, GSTA1, GAMT, GIT2, CPB1, NSG1, ACBD3, AKAP8L, CPLX1, BCL11B, DNAJA1, HDAC5, IDUA, CACNB1, CRYAB,
NOTUM, SYP, RAB3A, PDE4A, NRF1, FTH1, PPIF, CASP9, ACY3, NKX2-1, UBC, TUG1, HSP90AA1, APOE, MAP3K13, NTRK2, PIK3C3, GRAP2, GJC2, SMUG1, GPX5, HDAC1, GPX4, MACROH2A1, NUMA1,
KEL, GTF2F1, RCOR1, DLST, SYN1, PFN1, KYAT3, NEUROD6, MAB21L1, GPX1, BRCA1, REM1, SYN2, BCL2L11, HMOX1, TFEB, CS, HIBCH, GRIN1, PKIB, GCH1, AGPAT1, UBB, XRCC6, SLC2A4RG,
PRKN, TDO2, CDK5R2, MLF2, ASPSCR1, EIF2AK3, PANK2, UBA1, RRN3, NES, ANKRD23, CAMK2G, POP4, TBX6, LHX9, AIFM1, MAP3K12, PFN4, PCDH20, ZDHHC14, PACSIN2, ATG14, NEFH, HDAC7, HSPB8,
ACOX3, CACNA1A, CHRM1, DNAH8, COQ7, CRH, USP28, PPP1R7, SLC5A5, FOLH1B, ZDHHC9, MAOA, CTSD, FRMD6, POU3F3, NEFM, CORT, TNN, UBQLN2, CYP2D7, SAE1, PCP4, COX4I2, UHRF2, GREM2,
NMNAT3, CEBPZ, GPM6A, YWHAB, TNRC6A, CYP2D6, UBE3A, NSF, CAPN7, FOXP2, TUBA1A, HDAC11, AGO2, SHD, SNORA29, RPS6KA5, AATF, GRIA1, SLC18A3, CAPRIN1, POU3F2, ARPP19, FIS1, RGS2, PFN2,
ADCY2, VGF, NMNAT2, PTMS, GNA15, MGLL, RELA, RPS27A, MXD1, TIMM23, KEAP1, DBI, CHCHD4, MTDH, SUMO3, GLS, CUX2, UBA2, SLC18A1, DAD1, FOXP1, GNAO1, AK7, GRK6, PANK1,
FMNL3, HOMER2, PTPN12, NEDD8, ARHGEF2, ZDHHC8, PSEN1, PTPRD, SYT4, SUMO2, CP, PRKRA, ATG4B, DUSP1, GNA11, ROCK1P1, CARTPT, TAF1, FNTA, HPCA, NAPEPLD, TTBK1, VAMP2, BAG1, BTF3,
HTRA2, SHH, CLIP1, IDO1, SERAC1, UBE2E3, SAP30, DLD, CBS, MAP2, HACE1, EN2, CDH8, NPLOC4, SLC2A3, CSNK1D, XPO1, ATG7, TAP1, CAST, PRL, SERPINI1, SIAH1, VNN2, UBE2S,
TOM1, SREBF2, NUB1, SPAG11A, SLC35B4, DDC, ROCK1, TRH, VRK2, DCTN2, TRPV1, NR2E1, GRID2, PCLO, BCKDK, ACTN2, LIMD1, RYBP, YWHAQ, SOX2, AK1, NOS1, SARNP, KCNJ4, TSPO,
ARFGEF2, DGKE, TOMM40, TTL, PABPN1, MAST4, PTPRA, LSAMP, GMFB, VPS4A, H2AX, AIF1, MSH6, GRIA4, CHMP2B, SGK1, DIABLO, MIR10B, SPAG11B, ELP3, NPY2R, ITPR3, BAG3, PTPRT, NBR1,
SLC2A1, MAP2K6, VDAC1, GSK3B, UFD1, RAD23A, HTR5A, GSR, TNNI2, TFRC, CARD16, SETDB1, NPEPPS, TP53INP1, DBH, DNAJC6, PCNA, RAB8A, PLXND1, MAPK14, UCP1, FGFR3, BAIAP2, VIPR1, WASHC5,
DNTT, RNF4

Gene list: huntington's disease
A neurodegenerative disease and an autosomal dominant disease that is characterized by unwanted choreatic movements, behavioral and psychiatric disturbances and dementia and has_material_basis_in expansion of CAG triplet repeats (glutamine) resulting in neuron degeneration affecting muscle coordination, cognitive abilities. (Human Disease Ontology, DOID_12858)
